exanthema subitum
Homo sapiens, Harmonizome dataset DISEASES Text-mining Gene-Disease Association Evidence Scores

A viral infectious disease that results_in infection in infants and children, located_in skin, has_material_basis_in Human herpesvirus 6 or has_material_basis_in Human herpesvirus 7 and has_symptom sudden high fever, and has_symptom red rash that occurs first on the trunk then spreading to legs and neck. (Human Disease Ontology, DOID_0050495)

Set type: disease
Association: gene-disease associations from automated text-mining of biomedical literature
Measurement: association by text-mining

Genes (16):
TARM1, CD46, CD4, WDFY2, POLG, SCN1A, CD83, CD7, THPO, IL2, CD80, IL6, CD86, IL2RA, CD40, ITGA2B
